Organism: Homo sapiens
Source: Enrichr library Virus-Host PPI P-HIPSTer 2020
Set type: human proteins that interact, or are predicted to interact, with a virus or viral protein
Resource: http://phipster.org/

Genes (21):
YWHAB SFN YWHAG CDK2 PCNA GRB2 TERF1 TERF2 YWHAQ CSNK2A1 TARS1 FN1 YWHAH YWHAE ITGA4 UBC EP300 STAT1 STAT3 CTNNB1 YWHAZ

Gene set: Cercopithecine alphaherpesvirus 2 DNA polymerase processivity subunit (gene: UL42)
